Organism: Danio rerio
Source: FishEnrichr library Anatomy GeneRIF Predicted zscore
Set type: genes predicted for the term from their co-expression with genes already linked to it

Genes (35):
gnb5b, unc119a1, adcyap1b, pth4, zic3, vgll4a, rxfp1, nphs1, emx3, sox17, hsp70.3, pcdh15a, nr2e3, lef1, lurap1, gdnfa, spred2b, sim1a, ndr2, asic2, cyp19a1a, tcf7l2, fgf5, mul2, draxina,
atp6v1h, scube1, fgf23, stmn4, bsx, nr5a1a, cdx1b, fgf1a, zic2a, ghsra

Gene list: tegmentum
